Organism: Pseudomonas aeruginosa PAO1
Source: Gene Ontology annotations
Aspect: molecular function
Evidence codes: IBA biological aspect of ancestor; IEA electronic annotation

Genes annotated directly (1):
- thiC (thiamine biosynthesis protein ThiC): enables, IEA; IBA

GO term: phosphomethylpyrimidine synthase activity
Catalysis of the reaction: 5-amino-1-(5-phospho-beta-D-ribosyl)imidazole + S-adenosyl-L-methionine = 4-amino-2-methyl-5-(phosphooxymethyl)pyrimidine + CO + 5'-deoxyadenosine + formate + L-methionine + 3 H+.
Identifier: GO:0070284
Synonyms: 4-amino-5-hydroxymethyl-2-methylpyrimidine phosphate synthase activity; HMP-P synthase activity
Parent terms: is a carbon-carbon lyase activity
